Transcription factor: Ctf1 (cardiotrophin 1)
Species: Mus musculus
Database: TFLink, small- and large-scale evidence

Targets (2):
Acvr1, Tgfb1
